Organism: Homo sapiens
Source: Enrichr library DSigDB
Set type: genes related to a drug: targets, kinase assay hits, perturbation signatures and literature links
Resource: http://tanlab.ucdenver.edu/DSigDB/DSigDBv1.0/

Genes (22):
CYP2D6, KMT2A, VDR, USP1, RUNX1, ACHE, EHMT2, RECQL, CYP2C19, CYP1A2, RGS12, MEN1, CYP3A4, ATXN2, POLK, TDP1, THRB, GNAI1, CBFB, MAPT, GAPDH, BLM

Gene list: PROPIDIUM TTD 00010349
